Organism: Rattus norvegicus
Source: miEAA, GO Annotations indirect mature

microRNAs (1):
rno-miR-181a-5p

microRNA set: norepinephrine uptake (GO:0051620)
